Organism: Canis lupus familiaris
Source: Gene Ontology annotations
Aspect: biological process
Evidence codes: IEA electronic annotation

Genes annotated directly (1):
- CARD8 (caspase recruitment domain family member 8): involved in, IEA

GO term: CARD8 inflammasome complex assembly
The aggregation, arrangement and bonding together of a set of components to form a CARD8 inflammasome complex.
Identifier: GO:0140633
Parent terms: is a canonical inflammasome complex assembly
